# Human rhinovirus A54 2C

Organism: Homo sapiens
Source: Enrichr library Virus-Host PPI P-HIPSTer 2020
Set type: human proteins that interact, or are predicted to interact, with a virus or viral protein
Resource: http://phipster.org/

Genes (17):
ATM, BRCA1, GRB2, ILK, PAICS, PSMC1, PSMC2, PSMC4, SIRT1, SRC, STAT1, STAT3, TAP2, TERF1, TERF2, TK1, VCP
